Set: Lymphoblastoid BTO:0000773 X126.126 HM65.GM12878
Species: Homo sapiens
Database: Enrichr library ProteomicsDB 2020
Set type: proteins with high abundance in a cell line or tissue by mass spectrometry
Resource: https://www.proteomicsdb.org/

Genes (166):
NDUFA2, TIAL1, L3MBTL3, MCCC1, AHDC1, TTC21B, BARD1, HNRNPDL, NAGK, SRSF9, GNAS, HTRA2, NEK6, RANBP3, DEK, CYP1B1, CD80, MS4A1, RGL2, MARCKSL1, GLS2, SPAG7, PECR, GBE1, SENP6,
LGMN, PGP, REST, PHF21A, FBXO11, SLIT3, MRPL28, GTF2IRD1, ZC3H15, POLI, TRERF1, NDEL1, KIFAP3, NECAP2, EWSR1, ANXA13, MRPL33, CD69, BASP1, DKC1, LCP1, MRPL53, HLA-DRB3, ARHGAP39, SLC7A6,
ADAT1, NR3C1, COX7C, LACTB, ZNF318, AIG1, LMTK2, NUDT4, PSMA4, TSPAN33, BABAM1, CD58, PSMB10, LATS1, FARSA, TMED2, NDFIP2, TNFRSF13C, NFKBIE, CDKN2AIP, FAM120B, TNRC18, EIF4B, TNRC6C, BTLA,
HLA-DQB1, SNX14, TRAFD1, CHCHD5, SF3A2, IGHV1-2, ACYP1, ICAM1, IRF4, RAD23A, MANSC1, COMMD1, HDAC2, EVI5, PGPEP1, GTF3A, PSMB9, AGPAT5, FCER2, USP40, FAAP100, ZFP36L1, ITPK1, ITGB8, HLA-DQA2,
SSBP2, RFTN1, SAR1A, ARPC5, IFI30, AFF1, TBC1D22A, CLIC6, SREBF2, TIPRL, BCOR, ARHGAP15, HVCN1, EIF3G, SAP30, FCER1G, SRRT, NDUFB7, MRPL52, POTEJ, RRAGA, NIP7, STARD13, HCLS1, PHF12,
CASZ1, HMGN1, TOX4, PLXNA2, HAUS8, RAVER1, TRAPPC6A, TMEM50B, PLCG2, ENTPD1, CSPP1, KDM6A, SIDT2, LYST, RRAGC, SIK2, TBX3, PTBP3, PTK2B, UBIAD1, MRPS17, TCEAL3, GORASP2, CBFA2T2, STX6,
LARP6, LAMP3, CTDSP1, PML, RHOA, ZBTB2, FIP1L1, ALDH9A1, KIF21A, CCDC88C, TPCN1, CLIC2, HNRNPUL2, APOBEC3C, EPC1, SCIMP
